# mmu-miR-7090-5p

Organism: Mus musculus
Source: DIANA-TarBase v9

Targets supported by HITS-CLIP (6):
Sf3b4, Actr3, Pfkm, Alox12b, Zfp292, Prpf8
